Organism: Mus musculus
Source: Alliance of Genome Resources curated wild-type expression
Aspect: anatomical structure

Genes expressed here (2):
- Chat (choline O-acetyltransferase): (TS28, immunohistochemistry) PMID:10482239
- Th (tyrosine hydroxylase): (TS28, immunohistochemistry) PMID:10482239

Structure: superior eyelid tarsus
Identifier: EMAPA:37607
Parent terms: is a eyelid tarsus
